Organism: Rattus norvegicus
Source: Rat Genome Database disease ontology annotations
Evidence codes: IEP expression pattern; IMP mutant phenotype; ISO sequence orthology

Genes annotated directly (8):
- Bscl2 (BSCL2 lipid droplet biogenesis associated, seipin): ISO from CTD PMID:26181198
- Cfap251 (cilia and flagella associated protein 251): ISO from ClinVar PMID:30122541
- Gstt1 (glutathione S-transferase theta 1): ISO from CTD PMID:19303595
- Pdcl2 (phosducin-like 2): ISO from ClinVar
- Plau (plasminogen activator, urokinase): IEP PMID:18998460; ISO from CTD PMID:18998460
- Qrich2 (glutamine rich 2): ISO from ClinVar PMID:30683861
- Scnn1a (sodium channel epithelial 1 subunit alpha): treatment, IMP PMID:18298571
- Usp26 (ubiquitin specific peptidase 26): ISO from ClinVar

Further genes annotated to more specific terms (18):
Agfg1 Bcorl1 Catsper1 Catsper2 Ccdc157 Cfap58 Cfap61 Cfap70 Dnali1 Klhl33 Mdc1 Mlh3 Mlx Poc1b Ppp4c Spata20 Strc Tcfl5

Disease: Asthenozoospermia
A condition in which the percentage of motile sperm is abnormally low.
Identifier: DOID:9001513
Synonyms: Asthenoteratozoospermia; astheno teratozoospermia; Astheno Teratozoospermias; asthenoteratozoospermias
Parent terms: is a male infertility
Child terms with annotated genes: spermatogenic failure 7 (3); oligoasthenoteratozoospermia (14); spermatogenic failure 83 (1)
